dendritic shaft
Canis lupus familiaris, Gene Ontology annotations

Cylindric portion of the dendrite, directly stemming from the perikaryon, and carrying the dendritic spines.

Identifier: GO:0043198
Parent terms: is a cellular anatomical structure; part of dendrite
Aspect: cellular component
Evidence codes: IBA biological aspect of ancestor; IEA electronic annotation

Genes annotated directly (1):
- SEZ6 (seizure related 6 homolog): is active in, IBA | located in, IEA

Genes annotated directly: located in, IEA (7):
ARHGEF2, GSK3B, INPP5J, JPH4, MAP2, PSEN1, SYNGAP1
